# lung non-squamous non-small cell carcinoma

Organism: Xenopus tropicalis
Source: Alliance of Genome Resources disease annotations
Evidence codes: IEA electronic annotation

A lung non-small cell carcinoma that is characterized by the lack of evidence of squamous differentiation.

Associated genes (1):
- daxx (death-associated protein 6): marker via orthology, IEA based on DAXX (Hsa)

Identifier: DOID:0080521
Synonyms: non- squamous NSCLC
Parent terms: is a lung non-small cell carcinoma
